Gene list: ARID4A
Species: Homo sapiens
Database: Harmonizome dataset Pathway Commons Protein-Protein Interactions
Description: AT rich interactive domain 4A (RBP1-like). The protein encoded by this gene is a ubiquitously expressed nuclear protein. It binds directly, with several other proteins, to retinoblastoma protein (pRB) which regulates cell proliferation. pRB represses transcription by recruiting the encoded protein. This protein, in turn, serves as a bridging molecule to recruit HDACs and, in addition, provides a second HDAC-independent repression function. The encoded protein possesses transcriptional repression activity. Multiple alternatively spliced transcripts have been observed for this gene, although not all transcript variants have been fully described. [provided by RefSeq, Jul 2008] (NCBI Entrez Gene Database, 5926)
Link: http://www.ncbi.nlm.nih.gov/gene/5926
Set type: interacting protein
Association: protein-protein associations from low-throughput or high-throughput protein-protein interaction data
Measurement: association by data aggregation

Genes (135):
- H2AC21 (H2A clustered histone 21)
- H3C2 (H3 clustered histone 2)
- H2AC25 (H2A clustered histone 25)
- BBX (BBX high mobility group box domain containing)
- CDYL (chromodomain Y like)
- ARID5B (AT-rich interaction domain 5B)
- H2BC11 (H2B clustered histone 11)
- ADNP (activity dependent neuroprotector homeobox)
- H2AC13 (H2A clustered histone 13)
- MTA2 (metastasis associated 1 family member 2)
- H3C15 (H3 clustered histone 15)
- KDM1A (lysine demethylase 1A)
- ZNF827 (zinc finger protein 827)
- KPNA4 (karyopherin subunit alpha 4)
- HDAC3 (histone deacetylase 3)
- HDIP1 (HDAC and MIER1 interacting protein 1)
- EID1 (EP300 interacting inhibitor of differentiation 1)
- H2BC3 (H2B clustered histone 3)
- TRERF1 (transcriptional regulating factor 1)
- H2AC7 (H2A clustered histone 7)
- CDK2 (cyclin dependent kinase 2)
- CCNE1 (cyclin E1)
- H2AC14 (H2A clustered histone 14)
- PFDN5 (prefoldin subunit 5)
- TBL1XR1 (TBL1X/Y related 1)
- PHF12 (PHD finger protein 12)
- ING2 (inhibitor of growth family member 2)
- KPNA1 (karyopherin subunit alpha 1)
- RREB1 (ras responsive element binding protein 1)
- CCNA2 (cyclin A2)
- H2BC14 (H2B clustered histone 14)
- CDK1 (cyclin dependent kinase 1)
- GATAD2B (GATA zinc finger domain containing 2B)
- CSNK2B (casein kinase 2 beta)
- BRMS1 (BRMS1 transcriptional repressor and anoikis regulator)
- RCOR1 (REST corepressor 1)
- ZNF217 (zinc finger protein 217)
- GATAD2A (GATA zinc finger domain containing 2A)
- SUMO1 (small ubiquitin like modifier 1)
- PHF21A (PHD finger protein 21A)
- CTBP1 (C-terminal binding protein 1)
- H2BC12 (H2B clustered histone 12)
- BEND3 (BEN domain containing 3)
- RCOR2 (REST corepressor 2)
- ADH5 (alcohol dehydrogenase 5 (class III), chi polypeptide)
- WDR5 (WD repeat domain 5)
- MTA3 (metastasis associated 1 family member 3)
- ZNF512B (zinc finger protein 512B)
- ESD (esterase D)
- SIN3A (SIN3 transcription regulator family member A)
- H2BC5 (H2B clustered histone 5)
- MAX (MYC associated transcriptional regulator X)
- ZNF516 (zinc finger protein 516)
- VBP1 (VHL binding protein 1)
- H2AC12 (H2A clustered histone 12)
- EMSY (EMSY transcriptional repressor, BRCA2 interacting)
- KPNA6 (karyopherin subunit alpha 6)
- MIER2 (MIER family member 2)
- H2BC7 (H2B clustered histone 7)
- DEDD (death effector domain containing)
- BCL11A (BCL11 transcription factor A)
- HDAC1 (histone deacetylase 1)
- H2BC21 (H2B clustered histone 21)
- ZMYM2 (zinc finger MYM-type containing 2)
- TNRC18 (trinucleotide repeat containing 18)
- SAP30 (Sin3A associated protein 30)
- H2AC19 (H2A clustered histone 19)
- CSNK2A1 (casein kinase 2 alpha 1)
- H2BC26 (H2B clustered histone 26)
- ZBTB2 (zinc finger and BTB domain containing 2)
- CHD4 (chromodomain helicase DNA binding protein 4)
- H2BC17 (H2B clustered histone 17)
- H2BC18 (H2B clustered histone 18)
- SINHCAF (SIN3-HDAC complex associated factor)
- RBL1 (RB transcriptional corepressor like 1)
- RB1 (RB transcriptional corepressor 1)
- MYC (MYC proto-oncogene, bHLH transcription factor)
- H2AC1 (H2A clustered histone 1)
- SUDS3 (SIN3A corepressor complex component SDS3)
- MTA1 (metastasis associated 1)
- ING1 (inhibitor of growth family member 1)
- HMG20A (high mobility group 20A)
- PFDN2 (prefoldin subunit 2)
- MIER1 (MIER1 transcriptional regulator)
- H2AC6 (H2A clustered histone 6)
- HDAC2 (histone deacetylase 2)
- H2BC9 (H2B clustered histone 9)
- HMG20B (high mobility group 20B)
- H2AC4 (H2A clustered histone 4)
- TAF1 (TATA-box binding protein associated factor 1)
- RCOR3 (REST corepressor 3)
- ARID4B (AT-rich interaction domain 4B)
- ZNF687 (zinc finger protein 687)
- H2AC20 (H2A clustered histone 20)
- UBC (ubiquitin C)
- PWWP2A (PWWP domain containing 2A)
- TRMT61A (tRNA methyltransferase 61A)
- RBBP7 (RB binding protein 7, chromatin remodeling factor)
- MBD3 (methyl-CpG binding domain protein 3)
- MIDEAS (mitotic deacetylase associated SANT domain protein)
- PFDN6 (prefoldin subunit 6)
- H4C6 (H4 clustered histone 6)
- SAP130 (Sin3A associated protein 130)
- MBD2 (methyl-CpG binding domain protein 2)
- IKZF1 (IKAROS family zinc finger 1)
- SUMO2 (small ubiquitin like modifier 2)
- H2BC15 (H2B clustered histone 15)
- IKZF2 (IKAROS family zinc finger 2)
- CCND1 (cyclin D1)
- DNTTIP1 (deoxynucleotidyltransferase terminal interacting protein 1)
- ZMYND8 (zinc finger MYND-type containing 8)
- CDK4 (cyclin dependent kinase 4)
- RERE (arginine-glutamic acid dipeptide repeats)
- H2BC13 (H2B clustered histone 13)
- SAP30L (SAP30 like)
- CDK2AP1 (cyclin dependent kinase 2 associated protein 1)
- BRMS1L (BRMS1 like transcriptional repressor)
- ZNF592 (zinc finger protein 592)
- SIN3B (SIN3 transcription regulator family member B)
- CCNB1 (cyclin B1)
- KPNA3 (karyopherin subunit alpha 3)
- EHMT2 (euchromatic histone lysine methyltransferase 2)
- H2BC1 (H2B clustered histone 1)
- IDH2 (isocitrate dehydrogenase (NADP(+)) 2)
- KDM5A (lysine demethylase 5A)
- GATAD1 (GATA zinc finger domain containing 1)
- CHD3 (chromodomain helicase DNA binding protein 3)
- ZMYM3 (zinc finger MYM-type containing 3)
- MIER3 (MIER family member 3)
- RBBP4 (RB binding protein 4, chromatin remodeling factor)
- BCL11B (BCL11 transcription factor B)
- ZNF521 (zinc finger protein 521)
- ZNF609 (zinc finger protein 609)
- GSE1 (Gse1 coiled-coil protein)
- ACADM (acyl-CoA dehydrogenase medium chain)
